Organism: Homo sapiens
Source: miEAA, NPInter mature

microRNAs (33):
hsa-miR-100-3p hsa-miR-1207-3p hsa-miR-1231 hsa-miR-1249-3p hsa-miR-1252-5p hsa-miR-1301-3p hsa-miR-15a-3p hsa-miR-15b-3p hsa-miR-16-1-3p hsa-miR-1909-3p hsa-miR-195-3p hsa-miR-25-3p hsa-miR-32-3p hsa-miR-342-3p hsa-miR-363-3p hsa-miR-367-3p hsa-miR-424-3p hsa-miR-4304 hsa-miR-431-3p hsa-miR-497-3p hsa-miR-503-5p hsa-miR-518a-3p hsa-miR-518c-3p hsa-miR-518d-3p hsa-miR-518f-3p
hsa-miR-549a-3p hsa-miR-590-3p hsa-miR-622 hsa-miR-646 hsa-miR-873-5p hsa-miR-92a-1-5p hsa-miR-92b-3p hsa-miR-941

microRNA set: ATOX1
